Phenotype: abnormal hippocampus CA1 region morphology
Species: Mus musculus
Database: Mouse Genome Informatics, Mammalian Phenotype annotations of single-gene genotypes
Description: any structural anomaly of a cytoarchitectural subregion of the Ammon's horn region of the hippocampal formation consisting primarily of pyramidal neurons; the pyramidal neurons of CA1 receive projections from pyramidal neurons of CA3 via the Schaffer collaterals and send outputs to the entorhinal cortex and to the subiculum
Identifier: MP:0008263
Synonyms: abnormal CA1 field morphology; abnormal CA1 field of Ammon's horn; abnormal Cornu Ammonis 1; abnormal field CA1 of hippocampus; abnormal regio superior of the hippocampus; abnormal region I of hippocampus proper
Parent terms: is a abnormal Ammon gyrus morphology; is a abnormal hippocampus region morphology

Genes whose perturbation gives this phenotype (29):
- Abi2 (abl interactor 2): Abi2<tm1Pen>/Abi2<tm1Pen> PMID:15572692; Abi2<tm1Pen>/Abi2<+> PMID:15572692
- Adcy3 (adenylate cyclase 3): Adcy3<tm1Drs>/Adcy3<tm1Drs> PMID:26868444
- Agtr2 (angiotensin II receptor, type 2): Agtr2<tm1Tin>/Y PMID:11384784
- Atp6v1b2 (ATPase, H+ transporting, lysosomal V1 subunit B2): Atp6v1b2<tm1Yoyu>/Atp6v1b2<tm1Yoyu> PMID:31257146
- Brinp1 (bone morphogenic protein/retinoic acid inducible neural specific 1): Brinp1<tm1Imts>/Brinp1<tm1Imts> PMID:24528488
- Cav1 (caveolin 1, caveolae protein): Cav1<tm1Mls>/Cav1<tm1Mls> PMID:21203469
- Cd81 (CD81 antigen): Cd81<tm1Lvy>/Cd81<tm1Lvy> PMID:12357429
- Chmp2b (charged multivesicular body protein 2B): Chmp2b<Gt(XL952)Byg>/Chmp2b<Gt(XL952)Byg> PMID:25698751
- Clstn3 (calsyntenin 3): Clstn3<tm1.1Amcr>/Clstn3<tm1.1Amcr> PMID:24094106
- Dpysl4 (dihydropyrimidinase-like 4): Dpysl4<tm1Ttq>/Dpysl4<tm1Ttq> PMID:17785607
- Eif4ebp2 (eukaryotic translation initiation factor 4E binding protein 2): Eif4ebp2<tm1Klan>/Eif4ebp2<tm1Klan> PMID:23172145
- Gabbr2 (gamma-aminobutyric acid type B receptor subunit 2): Gabbr2<tm1.1Stmo>/Gabbr2<tm1.1Stmo> PMID:24431439
- Gabra5 (gamma-aminobutyric acid type A receptor subunit alpha 5): Gabra5<tm1.1Uru>/Gabra5<tm1.1Uru> PMID:12084936
- Gnptab (N-acetylglucosamine-1-phosphate transferase, alpha and beta subunits): Gnptab<nym>/Gnptab<nym> PMID:25107912
- Hdac2 (histone deacetylase 2): Hdac2<tm1.2Rdp>/Hdac2<tm1.2Rdp> PMID:19424149
- Mapt (microtubule-associated protein tau): Mapt<tm3(Hdac2)Jae>/Mapt<tm3(Hdac2)Jae> PMID:19424149
- Nfix (nuclear factor I/X): Nfix<tm1.1Rmg>/Nfix<tm1.1Rmg> PMID:18477394
- Prnp (prion protein): Prnp<tm3Lnq>/Prnp<tm3Lnq> PMID:23959875
- Ptpn6 (protein tyrosine phosphatase, non-receptor type 6): Ptpn6<me>/Ptpn6<me> PMID:11745639
- Reln (reelin): Reln<rl>/Reln<rl> PMID:4644329; Reln<tm1.1Mhat>/Reln<tm1.1Mhat> PMID:25788693
- Rgs2 (regulator of G-protein signaling 2): Rgs2<tm1Pngr>/Rgs2<tm1Pngr> PMID:11027316
- Slc1a2 (solute carrier family 1 (glial high affinity glutamate transporter), member 2): Slc1a2<tm1Kta>/Slc1a2<tm1Kta> PMID:9180080
- Tlr3 (toll-like receptor 3): Tlr3<tm1Flv>/Tlr3<tm1Flv> PMID:20713712
- Tmem151b (transmembrane protein 151B): Tmem151b<nmf389>/Tmem151b<nmf389>
- tmgc42: tmgc42/tmgc42
- Tnr (tenascin R): Tnr<tm1Msch>/Tnr<tm1Msch> PMID:12532406
- Trib2 (tribbles pseudokinase 2): Trib2<Tg(Thy1-Trh/APP*)2.1Ingm>/Trib2<Tg(Thy1-Trh/APP*)2.1Ingm> PMID:21900558
- Tubg1 (tubulin, gamma 1): Tubg1<tm2.1Ics>/Tubg1<+> PMID:31086189
- Zbtb20 (zinc finger and BTB domain containing 20): Zbtb20<tm1Stoy>/Zbtb20<tm1Stoy> PMID:22689450
